positive regulation of myoblast fusion
Gallus gallus, Gene Ontology annotations

Any process that activates or increases the frequency, rate or extent of myoblast fusion.

Identifier: GO:1901741
Synonyms: up regulation of myoblast fusion; up-regulation of myoblast fusion; upregulation of myoblast fusion
Parent terms: is a positive regulation of syncytium formation by plasma membrane fusion; is a regulation of myoblast fusion
Regulates: positively regulates myoblast fusion
Aspect: biological process
Evidence codes: IEA electronic annotation; ISS sequence or structural similarity

Genes annotated directly (4):
- MYOD1 (myogenic differentiation 1): involved in, IEA
- LOC107049991 (EH domain-containing protein 2-like): involved in, IEA
- RIPOR2 (RHO family interacting cell polarization regulator 2): involved in, ISS
- A0A8V0XYT9: involved in, IEA
